Drosophila takahashii: curated Gene Ontology annotations
Source: UniProt-GOA
Evidence codes: ISS sequence or structural similarity; ND no data

alpha-amylase activity (molecular function, GO:0004556)
- Amyrel (Alpha-amylase-related protein): enables, ISS

molecular_function (molecular function, GO:0003674)
- CecC (Cecropin-C): enables, ND
